Set: PE(P-18:0/22:0)
Species: Homo sapiens
Database: Harmonizome dataset HMDB Metabolites of Enzymes
Link: http://www.hmdb.ca/metabolites/HMDB11388
Set type: metabolite
Association: protein-metabolite associations by manual literature curation
Measurement: association by literature curation

Genes (30):
- ATP8A2 (ATPase phospholipid transporting 8A2)
- PLSCR3 (phospholipid scramblase 3)
- ATP10B (ATPase phospholipid transporting 10B (putative))
- PLSCR1 (phospholipid scramblase 1)
- PLD3 (phospholipase D family member 3)
- PLSCR5 (phospholipid scramblase family member 5)
- NAPEPLD (N-acyl phosphatidylethanolamine phospholipase D)
- PLTP (phospholipid transfer protein)
- PEBP1 (phosphatidylethanolamine binding protein 1)
- PLD4 (phospholipase D family member 4)
- ABHD4 (abhydrolase domain containing 4, N-acyl phospholipase B)
- ATP8B2 (ATPase phospholipid transporting 8B2)
- PLD2 (phospholipase D2)
- ATP9A (ATPase phospholipid transporting 9A)
- PISD (phosphatidylserine decarboxylase)
- ATP10A (ATPase phospholipid transporting 10A (putative))
- PLSCR4 (phospholipid scramblase 4)
- CEPT1 (choline/ethanolamine phosphotransferase 1)
- ATP10D (ATPase phospholipid transporting 10D (putative))
- PLD1 (phospholipase D1)
- PLSCR2 (phospholipid scramblase 2)
- ATP11C (ATPase phospholipid transporting 11C (ATP11C blood group))
- ATP11A (ATPase phospholipid transporting 11A)
- SELENOI (selenoprotein I)
- ATP8B1 (ATPase phospholipid transporting 8B1)
- ATP8B3 (ATPase phospholipid transporting 8B3)
- PEBP4 (phosphatidylethanolamine binding protein 4)
- ATP11B (ATPase phospholipid transporting 11B (putative))
- ATP8A1 (ATPase phospholipid transporting 8A1)
- ATP8B4 (ATPase phospholipid transporting 8B4 (putative))
